syndromic microphthalmia 3
Homo sapiens, Rat Genome Database disease ontology annotations

A syndromic microphthalmia characterized by clinical anophthalmia or microphthalmia, with various extraocular symptoms that has material basis in heterozygous mutation in the SOX2 gene on chromosome 3q26.33.

Identifier: DOID:0111801
Synonyms: AEG syndrome; anophthalmia/microphthalmia-esophageal atresia syndrome; anophthalmia, cinical, with associated anomalies; anophthalmia clinical with associated anomalies; anophthalmia-esophageal-genital syndrome; anophthalmia microphthalmia esophageal atresia
Parent terms: is a autosomal dominant disease; is a syndromic microphthalmia; is a esophageal atresia; is a Nervous System Malformations
Evidence codes: EXP inferred from experiment; IAGP association of genotype and phenotype

Genes annotated directly (2):
- SOX2 (SRY-box transcription factor 2): EXP from CTD; IAGP from OMIM
- SIX6 (SIX homeobox 6): EXP from CTD
